GO term: single-stranded DNA binding
Organism: Escherichia coli K-12
Source: Gene Ontology annotations
Aspect: molecular function
Evidence codes: IBA biological aspect of ancestor; IDA direct assay; IEA electronic annotation; IPI physical interaction; NAS non-traceable author statement
Binding to single-stranded DNA.
Identifier: GO:0003697
Synonyms: ssDNA binding
Parent terms: is a DNA binding
Child terms with annotated genes: sequence-specific single stranded DNA binding (2); DNA/DNA annealing activity (1); C-rich single-stranded DNA binding (1)

Genes annotated directly (24):
- yrdD (putative DNA topoisomerase): enables, IDA PMID:24469504
- ybcN (DNA base-flipping protein): enables, IDA PMID:25083707
- radD (DNA repair helicase RadD): enables, IDA PMID:27519413
- cspB (cold shock-like protein CspB): enables, IDA PMID:10476034
- umuD (DNA polymerase V protein UmuD): enables, IDA PMID:8631887
- rayT (REP-associated tyrosine transposase): enables, IDA PMID:22199259
- recT (recombinase RecT): enables, IDA PMID:12514138
- umuC (DNA polymerase V catalytic protein): enables, IDA PMID:8631887
- rdgC (nucleoid-associated protein RdgC): enables, IDA PMID:12554673
- recF (recombination mediator protein RecF): enables, IEA
- cspA (cold shock protein CspA): enables, IDA PMID:8995247
- ssb (ssDNA-binding protein): enables, IDA PMID:1090613; IDA PMID:4566449; IEA; IBA
- radA (DNA recombination protein): enables, IDA PMID:26845522
- cspE (transcription antiterminator and regulator of RNA stability CspE): enables, IDA PMID:17088256
- cspD (DNA replication inhibitor CspD): enables, IDA PMID:11260474
- sbcB (exodeoxyribonuclease I): enables, IDA PMID:23609540
- dgt (dGTP triphosphohydrolase): enables, IDA PMID:25694425; IDA PMID:8397198
- rep (ATP-dependent DNA helicase Rep): enables, IEA
- cspC (transcription antiterminator and regulator of mRNA stability CspC): enables, IDA PMID:10476034
- guaB (inosine 5'-monophosphate dehydrogenase): enables, IDA PMID:14766016
- recA (DNA recombination/repair protein RecA): enables, IDA PMID:19820696; IDA PMID:7021553; IEA; IBA
- dnaT (primosomal protein DnaT): enables, IDA PMID:25053836; IEA
- priB (primosomal replication protein N): enables, IDA PMID:6281262; IEA
- yedK (genome maintenance protein): enables, IDA PMID:30554877; IDA PMID:31235915; IDA PMID:31504793; IEA; 1 more

Complexes and other annotated entities (9):
- dnaB-dnaC complex: enables, IPI PMID:30797687
- DNA polymerase V mutasome complex: enables, IDA PMID:19606142
- DnaB-DnaG primase-helicase complex: enables, IDA PMID:14557266
- dnaB helicase complex: enables, IDA PMID:3007474
- dnaA oligomeric complex: enables, IDA PMID:17420252
- SSB single-stranded DNA binding complex: enables, NAS PMID:10932248
- Cascade complex: enables, IPI PMID:25123481
- dnaA-diaA complex: enables, IDA PMID:19632993
- Exodeoxyribonuclease VII complex: enables, IDA PMID:6284744

Further genes annotated to more specific terms (2):
- topB (DNA topoisomerase III)
- smf (protein Smf)
